Organism: Mus musculus (genes given as human orthologs)
Source: Harmonizome dataset MPO Gene-Phenotype Associations
Set type: phenotype
Association: gene-phenotype associations from phenotyping studies of knockout mice
Measurement: association by various assays depending on phenotype

Genes (20):
ADGRG6, ALDH1A2, DAAM1, FOXM1, GATA5, HEXIM1, HSP90B1, MAPK14, MB, MYH10, NCOA6, PARVA, PEPD, PIP5K1C, PPARG, RYR2, SLC8A1, SPEG, TH, TSC1

Gene list: abnormal fetal cardiomyocyte morphology
any structural anomaly of fetal and neonatal heart cells that undergo proliferation and are not yet terminally differentiated into binucleate or multinucleate cardiac myocytes (Mammalian Phenotype Ontology, MP_0008788)
Link: http://www.informatics.jax.org/searches/Phat.cgi?id=MP:0008788
